# ubiquitin-like ligase-substrate adaptor activity

Organism: Macaca mulatta
Source: Gene Ontology annotations
Aspect: molecular function
Evidence codes: IBA biological aspect of ancestor; IEA electronic annotation

The binding activity of a molecule that brings together a ubiquitin-like ligase (including ubiquitin ligase and UFM1 ligase) and its substrate. Usually mediated by F-box BTB/POZ domain proteins.

Genes annotated directly: enables, IEA (45):
- CCNF (cyclin F)
- FBXO44 (F-box protein 44)
- KCTD17 (potassium channel tetramerization domain containing 17)
- FBXL20 (F-box and leucine rich repeat protein 20)
- PAQR3 (progestin and adipoQ receptor family member 3)
- KLHDC10 (kelch domain containing 10)
- FBXL2 (F-box and leucine rich repeat protein 2)
- FBXO7 (F-box protein 7)
- CDC20 (cell division cycle 20)
- DCAF12 (DDB1 and CUL4 associated factor 12)
- FBXW11 (F-box and WD repeat domain containing 11)
- RHOBTB2 (Rho related BTB domain containing 2)
- FBXW8 (F-box and WD repeat domain containing 8)
- TNFAIP1 (TNF alpha induced protein 1)
- SOCS2 (suppressor of cytokine signaling 2)
- KLHDC2 (kelch domain containing 2)
- FBXL4 (F-box and leucine rich repeat protein 4)
- TRIM55 (tripartite motif containing 55)
- FBXO24 (F-box protein 24)
- FZR1 (fizzy and cell division cycle 20 related 1)
- ARMC5 (armadillo repeat containing 5)
- ZNRD2 (zinc ribbon domain containing 2)
- FBXO4 (F-box protein 4)
- SEL1L (SEL1L adaptor subunit of ERAD E3 ubiquitin ligase)
- DCAF1 (DDB1 and CUL4 associated factor 1)
- SOCS7 (suppressor of cytokine signaling 7)
- KCTD10 (potassium channel tetramerization domain containing 10)
- LOC698056 (DDB1- and CUL4-associated factor 13)
- LRRC58 (leucine rich repeat containing 58)
- FBXO32 (F-box protein 32)
- ANKRD9 (ankyrin repeat domain 9)
- FBXO46 (F-box protein 46)
- UBR4 (ubiquitin protein ligase E3 component n-recognin 4)
- KLHDC1 (kelch domain containing 1)
- FBXO28 (F-box protein 28)
- PCMTD1 (protein-L-isoaspartate (D-aspartate) O-methyltransferase domain containing 1)
- DCAF13 (DDB1 and CUL4 associated factor 13)
- KCTD13 (potassium channel tetramerization domain containing 13)
- TRPC4AP (transient receptor potential cation channel subfamily C member 4 associated protein)
- AXIN1 (axin 1)
- FBXO3 (F-box protein 3)
- KLHDC3 (kelch domain containing 3)
- SMAD6 (SMAD family member 6)
- HERPUD1 (homocysteine inducible ER protein with ubiquitin like domain 1)
- SMAD7 (SMAD family member 7)

Genes annotated directly: enables, IBA; IEA (27):
- KLHL6 (kelch like family member 6)
- ARRDC1 (arrestin domain containing 1)
- KLHL25 (kelch like family member 25)
- CDK5RAP3 (CDK5 regulatory subunit associated protein 3)
- SPSB2 (splA/ryanodine receptor domain and SOCS box containing 2)
- SH3BGRL (SH3 domain binding glutamate rich protein like)
- LZTR1 (leucine zipper like post translational regulator 1)
- FBXO11 (F-box protein 11)
- SPSB1 (splA/ryanodine receptor domain and SOCS box containing 1)
- FBXW7 (F-box and WD repeat domain containing 7)
- FBXO38 (F-box protein 38)
- ERCC8 (ERCC excision repair 8, CSA ubiquitin ligase complex subunit)
- AMBRA1 (autophagy and beclin 1 regulator 1)
- VHL (von Hippel-Lindau tumor suppressor)
- ASB7 (ankyrin repeat and SOCS box containing 7)
- CRBN (cereblon)
- FEM1B (fem-1 homolog B)
- RAB40B (RAB40B, member RAS oncogene family)
- RAB40C (RAB40C, member RAS oncogene family)
- FEM1C (fem-1 homolog C)
- FBXO42 (F-box protein 42)
- DET1 (DET1 partner of COP1 E3 ubiquitin ligase)
- FBXO45 (F-box protein 45)
- APPBP2 (amyloid beta precursor protein binding protein 2)
- RAB40A (RAB40A, member RAS oncogene family)
- ARRDC4 (arrestin domain containing 4)
- KBTBD2 (kelch repeat and BTB domain containing 2)

Genes annotated directly: enables, IEA; IBA (11):
KLHL3, BTRC, KLHL15, FBXO31, FBXO9, KLHL2, KEAP1, SPSB4, SPSB3, SKP2, LOC700564

Genes annotated directly: enables, IBA (62):
FBXO48 KLHL21 KLHL18 KLHL41 LRRC75A KBTBD8 IVNS1ABP KLHL13 KLHL17 KLHL32 KLHL10 GAN KBTBD3 KLHL26 FBXL8 LOC114675552 LOC100425959 FBXL3 FBXO22 ENC1 CCIN KLHL30 FBXW4 KCTD21 A0A5F8AGT0
KLHL11 KLHL5 KLHL38 KLHL28 FBXL19 FBXO10 KBTBD7 KLHL8 KLHL9 A0A5F8A1N8 LOC715953 KBTBD12 LOC722779 KLHL20 FBXL21 FBXL6 KLHL40 ASB4 LOC715996 RAB40AL FBXL15 KLHL35 FBXL12 KLHL27 LOC722781
LOC100427847 ASB10 FBXL17 KLHL1 KLHL4 KLHL7 FBXO39 KLHL23 LOC698692 ASB1 LOC716081 KLHL29

Identifier: GO:1990756
Synonyms: protein binding, bridging involved in substrate recognition for ubiquitination; ubiquitin ligase substrate adaptor
Parent terms: is a enzyme-substrate adaptor activity
